Organism: Nakaseomyces glabratus CBS 138
Source: Gene Ontology annotations
Aspect: biological process
Evidence codes: IEA electronic annotation

Genes annotated directly (1):
- CAGL0B04015g: acts upstream of or within, IEA

GO term: CDP-choline pathway
The phosphatidylcholine biosynthetic process that begins with the phosphorylation of choline and ends with the combination of CDP-choline with diacylglycerol to form phosphatidylcholine.
Identifier: GO:0006657
Synonyms: Kennedy pathway; phosphatidylcholine biosynthesis from choline
Parent terms: is a phosphatidylcholine biosynthetic process
